Organism: Homo sapiens
Source: miEAA, NPInter mature

microRNAs (2):
- hsa-miR-665
- hsa-miR-542-3p

microRNA set: IYD
